Gene list: PMC3384313-supp Gks190 nar-02270-m-2011-File011.xlsx-HepG2 Target genes-Table S3 HNF4-specific Binding Sites And Gene Ontology Analysis Of HNF4α Specific Target Genes HNF4A
Species: Homo sapiens
Database: Enrichr library Rummagene transcription factors
Study: PMC3384313
Set type: gene sets mined from supplementary tables of open-access papers
Resource: https://rummagene.com/

Genes (139):
ABCB6 ACOT1 ACOT2 ADGRG1 AGT AGXT AHSG AK2 AKR1A1 AKR1D1 ALAD ALDH1L1 ALDH6A1 AQP11 ARHGAP35 ASAH1 B9D1 BEX1 BEX2 BNIP3 BPHL C5 CAPN3 CASKIN2 CCDC85B
CCDC93 CCR6 CEP57 CERK CFB CFLAR CHD9 CHMP1B CHST13 CHST5 CHST6 CLDN19 CNNM2 COBL COPA CYB5A CYB5D1 CYB5R3 DENND1A DIDO1 DNAJC25 DNAJC25-GNG10 DOCK6 DOLPP1 EHHADH
ENTPD2 ENTPD5 EPB41L1 EPS8L2 ERBB3 F11 FAM3B FKBP10 FUOM GGT1 GGT2P GGT3P GGTLC1 GGTLC2 GGTLC3 GJB1 GNA11 HAAO HCAR2 HCAR3 HGD HIRA HMOX1 HNF1A HNMT
HPN HSD17B11 IFT88 INHBE IQSEC1 KLC4 KLHDC2 LIME1 LRRC1 MICOS10-NBL1 MLX MVP MYORG NADK NBL1 NEU4 NFX1 NHERF1 NSMF PCYT2 PDK2 PDZK1 PDZK1P1 PIPOX PLA2G12B
PLXNC1 PRUNE1 PTP4A1 RAB32 RAB5C RANBP3 RGS3 RIN3 RIPK4 RPS6KA1 SAMHD1 SEC24D SEMA4G SERINC2 SFXN3 SGK2 SHARPIN SLC16A4 SLC26A2 SLC37A4 SLC38A3 SLCO2B1 SMPDL3A SNX24 SPG21
SRSF11 SSUH2 SULT1C2 TBC1D14 TCEAL8 TEX2 TMEM106A TMEM37 TRAF7 UGT2A3 USP31 VTN WDR59 XYLB
